# CAGUAGU

Organism: Rattus norvegicus
Source: miEAA, miRBase Seed family mature

microRNAs (1):
rno-miR-199a-3p
